Methanothermus fervidus: curated Gene Ontology annotations
Source: UniProt-GOA
Evidence codes: IDA direct assay; IMP mutant phenotype; ISS sequence or structural similarity

cytoplasm (cellular component, GO:0005737)
- mcrG (Methyl-coenzyme M reductase subunit gamma): located in, ISS
- mcrB (Methyl-coenzyme M reductase subunit beta): located in, ISS
- mcrA (Methyl-coenzyme M reductase subunit alpha): located in, ISS

coenzyme-B sulfoethylthiotransferase activity (molecular function, GO:0050524)
- mcrG: enables, ISS
- mcrB: enables, ISS
- mcrA: enables, ISS

double-stranded DNA binding (molecular function, GO:0003690)
- hmfA (DNA-binding protein HMf-1): enables, IDA PMID:7809089
- hmfB (DNA-binding protein HMf-2): enables, IDA PMID:7809089; enables, IDA PMID:28798133

glyceraldehyde-3-phosphate dehydrogenase (NADP+) (phosphorylating) activity (molecular function, GO:0047100)
- gap (Glyceraldehyde-3-phosphate dehydrogenase): enables, IMP PMID:10491162

protein heterodimerization activity (molecular function, GO:0046982)
- hmfA: enables, IDA PMID:7809089
- hmfB: enables, IDA PMID:7809089

protein homodimerization activity (molecular function, GO:0042803)
- hmfA: enables, IDA PMID:7809089
- hmfB: enables, IDA PMID:7809089

DNA topological change (biological process, GO:0006265)
- hmfA: involved in, IDA PMID:7809089
- hmfB: involved in, IDA PMID:7809089; involved in, IDA PMID:28798133

protein homooligomerization (biological process, GO:0051260)
- hmfB: involved in, IDA PMID:28798133
